# respiratory burst involved in defense response

Organism: Homo sapiens
Source: Gene Ontology annotations
Aspect: biological process
Evidence codes: TAS traceable author statement

A phase of elevated metabolic activity, during which oxygen consumption increases made as part of a defense response ; this leads to the production, by an NADH dependent system, of hydrogen peroxide (H2O2), superoxide anions and hydroxyl radicals.

Genes annotated directly (2):
- PIK3CD (phosphatidylinositol-4,5-bisphosphate 3-kinase catalytic subunit delta): involved in, TAS PMID:20940048
- PIK3CG (phosphatidylinositol-4,5-bisphosphate 3-kinase catalytic subunit gamma): involved in, TAS PMID:19075988

Further genes annotated to more specific terms (3):
- CYBC1 (cytochrome b-245 chaperone 1)
- TREM2 (triggering receptor expressed on myeloid cells 2)
- HCK (HCK proto-oncogene, Src family tyrosine kinase)

Identifier: GO:0002679
Parent terms: is a immune effector process; is a respiratory burst; part of defense response
Child terms with annotated genes: respiratory burst after phagocytosis (3)
